Relations of Homo sapiens SPTSSA in MSigDB transcription factor motif sets, through Pathway Commons

SPTSSA has its expression controlled by ZBTB14.